recq helicase-topo iii complex
Homo sapiens, Harmonizome dataset COMPARTMENTS Text-mining Protein Localization Evidence Scores

A complex containing a RecQ family helicase and a topoisomerase III homologue; may also include one or more additional proteins; conserved from E. coli to human. (Gene Ontology, GO_0031422)

Set type: cellular component
Association: protein-cellular component associations from automated text-mining of biomedical literature
Measurement: association by text-mining

Genes (26):
- RMI1 (RecQ mediated genome instability 1)
- TOP3A (DNA topoisomerase III alpha)
- MUS81 (MUS81 structure-specific endonuclease subunit)
- DNA2 (DNA replication helicase/nuclease 2)
- EXO1 (exonuclease 1)
- SMARCAD1 (SNF2 related chromatin remodeling ATPase with DExD box 1)
- RBBP8 (RB binding protein 8, endonuclease)
- MLH3 (mutL homolog 3)
- RAD51 (RAD51 recombinase)
- RECQL5 (RecQ like helicase 5)
- RAD54B (RAD54 homolog B)
- GEN1 (GEN1 structure-specific endonuclease)
- P3H1 (prolyl 3-hydroxylase 1)
- WRN (WRN RecQ like helicase)
- PMS1 (PMS1 homolog 1, mismatch repair system component)
- NBN (nibrin)
- PIF1 (PIF1 5'-to-3' DNA helicase)
- MRE11 (MRE11 double strand break repair nuclease)
- IARS1 (isoleucyl-tRNA synthetase 1)
- TOP1 (DNA topoisomerase I)
- RAD52 (RAD52 DNA repair protein)
- RAD50 (RAD50 double strand break repair protein)
- MLH1 (mutL homolog 1)
- ATR (ATR checkpoint kinase)
- DLL1 (delta like canonical Notch ligand 1)
- SMARCA2 (SWI/SNF related BAF chromatin remodeling complex subunit ATPase 2)
